microRNA set: Chrnb4
Species: Mus musculus
Database: miEAA, miRTarBase mature

microRNAs (28):
- mmu-miR-125b-2-3p
- mmu-miR-1927
- mmu-miR-294-3p
- mmu-miR-5125
- mmu-miR-150-5p
- mmu-miR-5127
- mmu-miR-105
- mmu-miR-291a-3p
- mmu-miR-3470b
- mmu-miR-3087-3p
- mmu-miR-509-5p
- mmu-miR-878-5p
- mmu-miR-302b-3p
- mmu-miR-302d-3p
- mmu-miR-302a-3p
- mmu-miR-466d-5p
- mmu-miR-3471
- mmu-miR-1981-5p
- mmu-miR-466i-5p
- mmu-miR-344-3p
- mmu-miR-3110-5p
- mmu-miR-710
- mmu-miR-1971
- mmu-miR-466k
- mmu-miR-466l-5p
- mmu-miR-295-3p
- mmu-miR-145a-5p
- mmu-miR-344c-3p
